GO term: cortical cytoskeleton
Species: Arabidopsis thaliana
Database: Gene Ontology annotations
Description: The portion of the cytoskeleton that lies just beneath the plasma membrane.
Identifier: GO:0030863
Parent terms: is a cytoskeleton; part of cell cortex
Child terms with annotated genes: cortical actin cytoskeleton (3); cortical microtubule cytoskeleton (71)
Aspect: cellular component
Evidence codes: IBA biological aspect of ancestor; IDA direct assay

Genes annotated directly (5):
- AT5G65274 (ARP2/3 complex 16 kDa subunit (p16-Arc)): is active in, IBA
- CPA (Subunits of heterodimeric actin filament capping protein Capz superfamily): is active in, IBA
- CRK: is active in, IBA
- OFP5 (ovate family protein 5): located in, IDA PMID:15781858
- TON1A (tonneau family protein): located in, IDA PMID:18757558

Further genes annotated to more specific terms (73):
AIR9, AR791, AT1G07120, AT1G19835, AT1G21810, AT1G27850, AT1G44120, AT1G48280, AT1G50890, AT1G54460, AT1G70950, AT1G77460, AT2G01330, AT2G25480, AT2G35880, AT2G38160, AT2G40070, AT3G05270, AT3G08670, AT3G09000, AT3G14170, AT3G18060, AT3G23090, AT3G51540, AT4G11990,
AT4G18570, AT4G22860, AT4G32330, AT5G01280, AT5G07170, AT5G17410, AT5G62240, CDC2, CESA6, CKL6, CPB, CSI1, EB1a, EB1B, FRA1, IQD13, IQD14, iqd21, IQD5, KLCR1, KLCR2, KLCR3, MAP18, MAP65-1, MAP65-2,
MAP65-5, MAP70-1, MAP70-2, MAP70-3, MAP70-4, MOR1, NEK5, NEK6, Nek7, PLE, RIC1, SP1L1, SP1L2, SP1L3, SP1L4, SP1L5, SPC98, SPR1, TON1B, TOR1, WDL1, WVD2, ZWI
